Pathway: Congenital Bile Acid Synthesis Defect Type II
Species: Homo sapiens
Database: PathWhiz, Enrichment Map gene sets
Identifier: PW000192

Genes (17):
ACOX2, AKR1C4, AKR1D1, AMACR, BAAT, CH25H, CYP27A1, CYP39A1, CYP46A1, CYP7A1, CYP7B1, CYP8B1, HSD17B4, HSD3B7, LIPA, SCP2, SLC27A5
